Organism: Homo sapiens
Source: ChEA3 tissue library, retina
Content: genes co-expressed with the factor in samples of this tissue

Co-expressed genes (300):
SLC17A7, USP2, ABCG4, PITPNM2, PACSIN1, DSCAML1, STXBP1, ESPN, RTBDN, CAMK1D, HCN1, POU6F1, RASGRF1, MARCHF9, DUSP8, SUSD6, TOB2, FYCO1, SLC24A2, ATP6V0A1, ESRRB, IQSEC1, OR13J1, TRAC, SGIP1,
CNGB1, WDTC1, CDR1, TAFA3, COBLL1, KLC2, PLEKHB1, GABRR1, RAB3A, KCNB1, SNCB, STK35, C1QL2, ZNF467, MADD, CIPC, TPRG1L, TMEM108, CPNE6, NR1D1, WNK2, PLCD4, AMIGO1, RTN4RL1, C2CD2,
DNM1, CASZ1, ZNF385A, RNF157, CDK5R2, FAIM2, RP11-169I9.2, TMEM59L, TSPAN7, FEV, TOM1L2, PER1, PRRT1, ASB8, BHLHE41, NSF, KCNJ10, GNAZ, PDE6G, ANKRD33, SNAP91, GSC2, ATP1A3, SH3GL2, SCAMP5,
ADRB1, PCBP3, TSHZ1, ATP1B2, VAMP2, GNAO1, ZFR2, PTPRN, RCVRN, ARHGEF11, GAREM1, SLC32A1, SYNJ1, TLCD3B, RDH8, RCAN2, GNG13, OPN1LW, STAC2, SEPTIN4, OPN1MW3, ATP11A, CNNM1, SLC6A9, MAK,
ARL3, TMEM138, ANKRD34A, SYNGR1, ARR3, SLC24A4, IDI2, IDH3A, GPR158, NAT16, CLSTN1, LRTM1, SLC25A4, SMAP2, CX3CL1, SPPL2C, ATXN1, ENO2, VOPP1, MAP4K1, DRD4, SNPH, ACHE, ASPHD2, MAP4,
GRINA, CALY, BICRAL, SYNDIG1L, TRAJ49, LIN7B, KCNIP2, UBE2QL1, NXPH3, HPCAL4, HCN2, GNB5, SLC24A1, AFF1, CDIP1, AKNA, TMCC2, COX7A1, PPP1R3F, MAPK8IP2, TUSC2, LRIT2, MYL4, RAP1GAP, CBX4,
SMIM45, PDZD2, RP11-23J9.3, SNAP25, OSBP2, SLC6A1, CYGB, DNAJC6, HIPK2, RTP5, SLC25A22, JPH3, OPN1SW, CFAP77, NRTN, CCDC136, SPTB, NECAP1, NEBL, RERE, PSD, EFR3A, GABRG2, PCSK1N, NAPB,
TPBGL, NEURL1, LGALSL, TCEAL6, CNRIP1, VDAC1, C1QL1, MT3, DLGAP2, HPCA, KCNH2, KCNG4, EIF4E1B, KRI1, ADIPOR1, FAM120B, SAMD8, RETREG3, ALPL, CHRNA2, PRIMA1, DRD2, SPINK4, LBHD1, DTNBP1,
RP11-4K3__A.3, AANAT, INPP5J, ZER1, SYN1, GRK1, CAMK2G, ROGDI, SYN2, MTATP6P1, HIPK1, ADD1, AGT, AMPH, SMIM24, LMOD1, KCND3, SLC6A6, CPLX3, ZNF385B, CAMTA1, CFC1, SLC12A5, GUCA1C, MFGE8,
ABHD8, AGAP1, TMEM132C, GOLGA2P1, GRIN1, STX1B, CABP4, SIK3, SLC8A3, PODXL, RP5-1187M17.10, BBOF1, YPEL3, CDS1, MAPK8IP3, ARHGAP32, CASKIN1, PLXDC1, FRMPD1, PVALB, PCSK2, TULP1, LHFPL4, KLHL11, SPOCK2,
SYNGR3, R3HDM2, ASPDH, MAP1LC3A, PPIP5K1, ATP6V1B2, TMEM221, PCARE, RDH12, CLMB, PPP2R5B, NCDN, WIF1, RIPOR1, RP1L1, REEP6, NRXN2, GLS2, ARHGAP44, PDE4A, TRBC2, RNF6, RIMKLA, BRD3OS, C19orf81,
MAP7D2, UNC5A, BCAN, RGS9BP, HK1, HLF, RP11-624J6.2, SP2, TTLL5, SAXO5, PABPC1L2B, SLC45A1, GRIK1, MAPK4, CTBP2, FBXO31, CEP120, SLC60A1, PINK1, AKAP11, CASQ1, AGPAT3, G6PC2, MEF2C, DMTN

Transcription factor: MEF2D (myocyte enhancer factor 2D)
